response to ecdysone (GO:0035075)
Drosophila melanogaster, FlyEnrichr library GO Biological Process 2018

Set type: genes annotated to a Gene Ontology biological process

Genes (24):
Ptp52F Sgs3 MED27 EcR ftz-f1 Lpt Utx rig trr Kr-h1 ash2 br Eip75B Blimp-1 CTCF Trf2 swi2 ph-p Nup98-96 usp DopEcR Trl hfw su(Hw)
